L-tyrosine transmembrane transporter activity
Rattus norvegicus, Gene Ontology annotations

Enables the transfer of L-tyrosine from one side of a membrane to the other. L-tyrosine is 2-amino-3-(4-hydroxyphenyl)propanoic acid.

Identifier: GO:0005302
Synonyms: L-tyrosine permease activity
Parent terms: is a aromatic amino acid transmembrane transporter activity; is a L-amino acid transmembrane transporter activity
Aspect: molecular function
Evidence codes: IDA direct assay; IEA electronic annotation; ISO sequence orthology

Genes annotated directly (1):
- Slc16a10 (solute carrier family 16 member 10): enables, IDA PMID:11278508; IEA; ISO

Shown not to apply (2):
- Slc36a1 (solute carrier family 36 member 1): enables, ISO
- Slc36a2 (solute carrier family 36 member 2): enables, ISO
